positive regulation of autophagosome assembly
Xenopus laevis, Gene Ontology annotations

Any process that activates or increases the frequency, rate or extent of autophagic vacuole assembly.

Identifier: GO:2000786
Synonyms: positive regulation of autophagic vacuole assembly; positive regulation of autophagosome biosynthesis; positive regulation of autophagosome formation
Parent terms: is a positive regulation of macroautophagy; is a positive regulation of vacuole organization; is a positive regulation of organelle assembly; is a regulation of autophagosome assembly
Regulates: positively regulates autophagosome assembly
Aspect: biological process
Evidence codes: ISS sequence or structural similarity

Genes annotated directly (2):
- wipi1.S (WD repeat domain, phosphoinositide interacting 1 S homeolog): acts upstream of or within, ISS
- wdr45.S (WD repeat domain 45 S homeolog): acts upstream of or within, ISS
